# Zfp521 (zinc finger protein 521)

Organism: Mus musculus
Source: DoRothEA, low-confidence levels D and E
Confidence scale: A (highest, curated) to E (lowest, predicted from motifs or co-expression)

Confidence E, positive mode of regulation (671):
1700003E16Rik, 1810010H24Rik, 2900026A02Rik, 9130008F23Rik, Abca8b, Abcb1a, Abcb1b, Abcb4, Abcg3, Abi3bp, Ablim3, Ace, Ackr4, Acvr1, Adam22, Adam33, Adamts10, Adamts16, Adamts5, Adamts7, Add3, Adgra2, Adgrg6, Adgrl2, Adgrl4,
Afap1l1, Amhr2, Amot, Amph, Ang, Ang2, Ang4, Ang5, Ang6, Angptl2, Ank1, Ankrd45, Ankrd6, Antxr1, Aplnr, Arhgap12, Arhgap15, Arhgap20, Arhgap28, Arhgap29, Arhgef10, Arhgef15, Arhgef6, Arl15, Armh4,
Arnt2, Arpin, Art4, Asap2, Asap3, Asb9, Atl1, Atp1b2, Avpr2, Baalc, Bcam, Bcl6b, Bend5, Bex4, Bex6, Bgn, Bhlhe22, Bhmt2, Bicc1, Bicral, Bmp4, Bmx, Bnc2, Boc, Bst1,
Btn2a2, C130074G19Rik, C1qtnf7, C2cd2, Ca5b, Cachd1, Cadm3, Calcrl, Calhm2, Calhm5, Card10, Cbln3, Cc2d2a, Ccdc136, Ccdc170, Ccdc178, Ccdc8, Ccm2l, Ccn5, Cd109, Cd276, Cd302, Cd34, Cdh11, Cdh24,
Cdh5, Cdh6, Cdon, Cep112, Cep126, Cep68, Cercam, Cfi, Cgnl1, Chn1, Chrd, Chst14, Chst7, Cit, Clcn4, Cldn11, Clec11a, Clec14a, Clec1a, Clec4f, Clip3, Clstn2, Cmtm3, Cnpy4, Cnrip1,
Cntln, Col14a1, Col1a2, Col3a1, Col5a2, Col6a1, Col6a3, Colec12, Coro2b, Cpeb1, Cpne2, Cpq, Cpt1c, Cpxm2, Crtap, Csgalnact1, Csrnp3, Cthrc1, Ctsk, Ctso, Cttnbp2, Cxcl12, Cyb5d2, Cybrd1, Cygb,
Cyp39a1, Cyp4v3, Cytl1, Cyyr1, D630003M21Rik, Dab2, Dach1, Dapk1, Dclk1, Dcn, Ddr2, Ddx60, Dennd2a, Dipk2b, Disc1, Dnajc18, Dnajc6, Dnm1, Dnm3, Dock1, Dok6, Dpp4, Dpysl2, Dpysl3, Dsel,
Dync2h1, Dzip1, Ebf1, Ebf3, Ecm2, Ecscr, Eda, Ednra, Efcc1, Efnb2, Egfl7, Ehbp1, Elk3, Elmo1, Emcn, Eml1, Emx2, Enox1, Epb41l2, Ephx1, Erg, Esr1, Evc2, Ext2, F10,
Fam117a, Fam124b, Fam13c, Fam162b, Fam171a1, Fam171b, Fam180a, Fam181b, Fam78b, Fap, Fat4, Fbln1, Fbln2, Fbn1, Fbxl7, Fcer1a, Fez1, Fgd1, Fgd5, Fgf11, Fgf12, Fhl5, Fign, Fkbp10, Fkbp7,
Fkbp9, Fli1, Flrt2, Flt3l, Flt4, Fmo1, Foxc2, Frem1, Fry, Fscn1, Fut8, Fxyd2, Fxyd6, Fzd7, Gabpa, Gal3st4, Galm, Galnt11, Galnt16, Garnl3, Gas1, Gck, Gdpd5, Gimap1, Gimap4,
Gimap8, Gipc2, Glg1, Gli1, Gli2, Gli3, Glt8d1, Glt8d2, Gng11, Gng12, Gng2, Gorab, Gpc6, Gpnmb, Gpr173, Gpr176, Gprc5b, Gpx8, Grid1, Grip2, Grk5, Gucy1a1, Gucy1b1, Gxylt2, H2-DMa,
Hacd4, Heph, Hey2, Hhipl1, Hibadh, Hlf, Hnmt, Hoxa3, Hoxd8, Hsd17b11, Hspa12b, Htra1, Hvcn1, Iffo1, Ifit3, Ifit3b, Ifitm1, Ifitm2, Ifitm3, Ifitm6, Ifitm7, Ift52, Igdcc4, Igsf10, Il17rd,
Iqck, Islr, Islr2, Ism1, Itga11, Itgb1bp1, Itgb4, Itgbl1, Itm2a, Itsn1, Jam2, Jam3, Jazf1, Kcnd2, Kcnj12, Kcnj8, Kcnn3, Kcnt2, Kctd1, Kctd12, Kif17, Kif3c, Kirrel1, Klf12, Klhl14,
Klhl3, Klhl33, Klhl4, Krt222, L3mbtl3, Lama4, Lamb2, Lca5, Ldaf1, Ldb2, Lepr, Leprot, Lhfp, Lhx6, Lingo1, Lipa, Lipc, Lmo2, Lmo4, Loxl3, Lpcat2, Lrfn5, Lrig3, Lrp1, Lrp5,
Lrp6, Lrrc17, Lrrc2, Lrrc49, Lrrc4b, Lrrc75a, Lrrcc1, Lrrn2, Lrrn4cl, Ltbp2, Lum, Lvrn, Maf, Maged2, Magee1, Maml3, Man1c1, Manba, Map1a, Map3k12, Mapre2, Marveld1, Mcc, Mcub, Mdfi,
Mdfic, Mef2c, Meis2, Meox1, Meox2, Mex3b, Mfap2, Mfap4, Mindy4, Mmp16, Mmrn2, Mpdz, Mrc2, Mta3, Mtcl2, Mxra8, Myct1, Myo5c, Myrip, Naalad2, Naaladl1, Nalf1, Nav3, Ndn, Ndrg3,
Ndrg4, Nfib, Nfix, Nhlrc4, Nhsl2, Nid2, Nmnat2, Nmt2, Notch3, Nova2, Nox4, Npas3, Npr1, Npr2, Nr2f1, Nr2f2, Nr3c1, Nrep, Nrip2, Nrn1, Nrp1, Nrp2, Nrros, Nt5e, Ntan1,
Ntn4, Nynrin, Oas1a, Oas1b, Oas1c, Oas1d, Oas1e, Oas1f, Oas1g, Oas1h, Oas2, Odad4, Olfm1, Olfml1, Olfml2a, Olfml2b, Olfml3, Opcml, Osbpl10, Palm, Palmd, Pamr1, Papln, Parva, Pbx1,
Pbx3, Pcdh12, Pcdh17, Pcdh18, Pcdh19, Pcolce, Pdcd1lg2, Pde1a, Pde2a, Pde7b, Pdgfrb, Pdgfrl, Pear1, Pecam1, Pgm5, Pgr, Piezo2, Pla2r1, Plcb2, Plcb4, Plcxd3, Plekha5, Plppr4, Pls3, Plscr4,
Plxdc2, Plxnc1, Plxnd1, Pmp22, Podn, Poglut2, Ppfia2, Ppfibp1, Ppm1m, Ppp3ca, Prcp, Prex2, Prickle1, Prim2, Prkar2b, Prkg2, Pros1, Prrg3, Prrx1, Prtg, Psip1, Ptch1, Ptk2, Ptpra, Ptprm,
Purg, Rab3c, Rab3il1, Ramp2, Rapgef4, Rasal2, Rasl12, Rassf9, Rbfox2, Rbm43, Rbms2, Rbpj, Reck, Reln, Rem1, Rerg, Rftn2, Rgl1, Rhoj, Rin2, Rnf130, Rnf144a, Rnf182, Robo1, Robo3,
Robo4, Rorb, Rtn4rl2, Rundc3b, Runx1t1, Sall2, Scara5, Scarb1, Scn1b, Scn2b, Scn9a, Sdc2, Selenop, Sema6a, Sema6c, Serping1, Serpini1, Sesn3, Sfrp2, Sfxn3, Sgce, Sh3bgrl, Shank3, She, Slc16a4,
Slc17a7, Slc1a7, Slc24a1, Slc25a43, Slc2a10, Slc35g2, Slc40a1, Slc41a3, Slc66a3, Slc9a9, Slit3, Smad1, Smarca2, Sncaip, Sned1, Snx18, Sobp, Sorbs3, Sox5, Sparc, Spata7, Spin1, Spmip4, Spon2, Sptbn1,
Srgap2, Ssc5d, Sspn, St3gal5, Stac, Steap2, Stk32b, Ston2, Stox2, Stxbp1, Sufu, Sulf1, Sulf2, Svep1, Syne1, Syt15, Tacr1, Tbc1d5, Tbx18, Tceal7, Tceal8, Tcf4, Tek, Tgfbr2, Thsd1,
Thsd7a, Tie1, Timp2, Tk2, Tll1, Tlr3, Tmcc2, Tmem100, Tmem119, Tmem150c, Tmem185a, Tmem252, Tmem255a, Tmem273, Tmem35a, Tmem44, Tmem98, Tmod2, Tnfsf10, Tns3, Tnxb, Tox, Tram2, Trank1, Tril,
Trim2, Trpv2, Tshz1, Tshz2, Tsks, Tspan11, Tspan18, Tspan4, Tspan9, Ttc28, Tulp3, Ubtd2, Ulbp1, Ushbp1, Vash1, Vash2, Vat1, Vat1l, Vcam1, Vegfc, Vegfd, Vill, Vim, Vps35l, Vstm4,
Washc2, Wipf1, Wls, Wnt5a, Xrcc1, Yeats2, Ypel4, Zdhhc15, Zeb2, Zfhx4, Zfp366, Zfp423, Zfp462, Zfp532, Zfp608, Zfp618, Zfp704, Zfpm2, Zfta, Zfy1, Zfy2
